Organism: Mus musculus
Source: miEAA, GO Annotations indirect mature

microRNAs (9):
mmu-miR-343, mmu-miR-712-5p, mmu-miR-145a-5p, mmu-miR-202-5p, mmu-miR-23a-3p, mmu-miR-124-5p, mmu-miR-3473c, mmu-miR-202-3p, mmu-miR-124-3p

microRNA set: metanephric tubule development (GO:0072170)
